GO term: transcription preinitiation complex assembly
Species: Candidozyma auris
Database: Gene Ontology annotations
Description: The formation of a large multiprotein-DNA complex that self-assembles on gene promoter through the sequential recruitment of the general initiation factors that compose the preinitiation complex (PIC). The PIC engages the RNA polymerase on its DNA template strand and sparks polymerization of the first few RNA nucleotides.
Identifier: GO:0070897
Synonyms: DNA-dependent transcriptional preinitiation complex assembly; DNA-templated transcriptional preinitiation complex assembly
Parent terms: is a protein-DNA complex assembly; part of DNA-templated transcription initiation
Child terms with annotated genes: RNA polymerase I preinitiation complex assembly (1)
Aspect: biological process
Evidence codes: IEA electronic annotation

Genes annotated directly (2):
- B9J08_002580: acts upstream of or within, IEA
- B9J08_005119: acts upstream of or within, IEA

Further genes annotated to more specific terms (1):
- B9J08_003087
